Gene list: MP_ABNORMAL_PHARYNX_MORPHOLOGY
Species: Mus musculus
Database: MSigDB 2026.2.Mm, Mammalian Phenotype Ontology
Description: any structural anomaly in the passage between the mouth and the posterior nares and the larynx and esophagus
Exact source: MP:0002234

Members (38):
4933434E20Rik, Actn4, Arb2a, B9d2, Cbx6, Chrd, Crkl, Disp1, Dlx5, Gata3, H13, Hoxa2, Hoxb1, Lamb3, Lmna, Morc2a, Mybphl, Nkx2-3, Nkx2-5, Nosip, Npat, Nsun2, Otx2, Pdzk1, Pgap1,
Psph, Sfn, Sh3pxd2a, Shh, Sim2, Ssr2, Syt1, Tbx1, Trappc9, Tulp4, Twsg1, Xpnpep1, Zmynd11
